# TMEM254

Organism: Homo sapiens
Source: miEAA, miRTarBase mature

microRNAs (26):
- hsa-miR-1249-5p
- hsa-miR-1297
- hsa-miR-26a-5p
- hsa-miR-26b-5p
- hsa-miR-27a-3p
- hsa-miR-27b-3p
- hsa-miR-3123
- hsa-miR-331-3p
- hsa-miR-3925-5p
- hsa-miR-4272
- hsa-miR-4310
- hsa-miR-4465
- hsa-miR-4533
- hsa-miR-4640-5p
- hsa-miR-4726-5p
- hsa-miR-4747-5p
- hsa-miR-513a-5p
- hsa-miR-5196-5p
- hsa-miR-6515-5p
- hsa-miR-6762-5p
- hsa-miR-6797-5p
- hsa-miR-6845-5p
- hsa-miR-6880-5p
- hsa-miR-7157-5p
- hsa-miR-7847-3p
- hsa-miR-9500
